Uterus-immune Cell
Homo sapiens, Enrichr library Tabula Sapiens

Set type: marker genes of a cell type
Resource: https://tabula-sapiens-portal.ds.czbiohub.org/

Genes (100):
RPS6, RPS11, GNLY, H3-3B, RPS19, ACTG1, RPL14, RPSA, RPL18, HLA-DRA, EEF1A1, RPS15A, RPS15, SH3BGRL3, RPL15, MT-ND5, RPS14, IL1B, HSP90AA1, VIM, S100A4, RPS28, H4C3, MT-ATP6, RPL35,
HLA-B, RPS7, RPS5, RPL21, RPL39, RPL18A, RPS24, RPL37A, RPL29, B2M, SERF2, TMSB10, MT-ND4, MT-CYB, HMGB1, TUBA1B, PFN1, RPS13, UBA52, RPS3, RPS27, C1QA, GAPDH, FTL, RPS8,
RPL19, RPL11, HLA-A, RPLP1, RPL41, RPS18, MT-ND2, CD74, RPS4X, ALOX5AP, FAU, HSPA1A, RPL32, RPS23, RPL35A, CCL4, RPL36, RPL34, RPL7A, RPS16, SRGN, RPS29, RPS2, ATP5F1E, GPX1,
RPLP2, RPS27A, RPL30, RPS21, EIF1, TPT1, RPL26, RPL37, RPS3A, PTMA, MT-ND3, C1QB, RPL8, FTH1, RPL13A, TMSB4X, MT-CO1, MT-CO2, RPL28, RPL3, MYL6, RPL12, MT-CO3, RPS9, JUND
